L-amino acid transmembrane transporter activity
Mus musculus, Gene Ontology annotations

Enables the transfer of an L-amino acid from one side of a membrane to the other. L-amino acids are the L-enantiomers of amino acids.

Identifier: GO:0015179
Parent terms: is a amino acid transmembrane transporter activity; is a carboxylic acid transmembrane transporter activity
Child terms with annotated genes: L-ornithine transmembrane transporter activity (5); L-histidine transmembrane transporter activity (5); L-tyrosine transmembrane transporter activity (1); L-valine transmembrane transporter activity (1); L-glutamate transmembrane transporter activity (17); L-alanine transmembrane transporter activity (9); L-asparagine transmembrane transporter activity (8); L-aspartate transmembrane transporter activity (10); L-cystine transmembrane transporter activity (3); L-glutamine transmembrane transporter activity (8); L-isoleucine transmembrane transporter activity (2); L-lysine transmembrane transporter activity (11); L-leucine transmembrane transporter activity (8); L-methionine transmembrane transporter activity (1); L-phenylalanine transmembrane transporter activity (2); L-proline transmembrane transporter activity (8); L-serine transmembrane transporter activity (6); L-threonine transmembrane transporter activity (1); L-tryptophan transmembrane transporter activity (3); L-cysteine transmembrane transporter activity (3); L-hydroxyproline transmembrane transporter activity (1); L-arginine transmembrane transporter activity (17); L-kynurenine transmembrane transporter activity (1); N(6),N(6),N(6)-trimethyl-L-lysine transmembrane transporter activity (1)
Aspect: molecular function
Evidence codes: IBA biological aspect of ancestor; IDA direct assay; IEA electronic annotation; IPI physical interaction; ISO sequence orthology

Genes annotated directly (12):
- Slc47a2 (solute carrier family 47, member 2): enables, ISO
- Slc43a1 (solute carrier family 43, member 1): enables, IDA PMID:15659399; IBA
- Slc3a1 (solute carrier family 3, member 1): enables, IPI with Slc7a13 (part of aspartate transmembrane transport; part of L-cystine transport; part of L-glutamate transmembrane transport) PMID:26739563
- Slc7a5 (solute carrier family 7 (cationic amino acid transporter, y+ system), member 5): enables, IDA PMID:15659399; IBA
- Slc7a2 (solute carrier family 7 (cationic amino acid transporter, y+ system), member 2): enables, ISO
- Slc38a1 (solute carrier family 38, member 1): enables, ISO; IEA
- Nat3 (N-acetyltransferase 3): enables, IDA PMID:12537539
- Slc43a2 (solute carrier family 43, member 2): enables, IDA PMID:15659399; IBA
- Slc7a13 (solute carrier family 7, (cationic amino acid transporter, y+ system) member 13): enables, IPI with Slc3a1 (part of aspartate transmembrane transport; part of L-cystine transport; part of L-glutamate transmembrane transport) PMID:26739563; IBA
- Slc7a8 (solute carrier family 7 (cationic amino acid transporter, y+ system), member 8): enables, IDA PMID:15659399; IBA
- Slc22a2 (solute carrier family 22 (organic cation transporter), member 2): enables, IEA; ISO
- Slc47a1 (solute carrier family 47, member 1): enables, IEA; ISO

Genes annotated directly: enables, IBA (8):
- Slc38a8 (solute carrier family 38, member 8)
- Slc38a9 (solute carrier family 38, member 9)
- Slc38a10 (solute carrier family 38, member 10)
- Slc7a12 (solute carrier family 7 (cationic amino acid transporter, y+ system), member 12)
- Slc7a10 (solute carrier family 7 (cationic amino acid transporter, y+ system), member 10)
- Slc38a11 (solute carrier family 38, member 11)
- Slc38a4 (solute carrier family 38, member 4)
- Slc7a7 (solute carrier family 7 (cationic amino acid transporter, y+ system), member 7)

Further genes annotated to more specific terms (51):
AU018091, Ctns, Grik1, Mfsd12, Sfxn1, Sfxn3, Slc13a3, Slc15a4, Slc16a10, Slc17a6, Slc17a7, Slc17a8, Slc1a1, Slc1a2, Slc1a3, Slc1a4, Slc1a5, Slc1a6, Slc1a7, Slc25a12, Slc25a13, Slc25a15, Slc25a18, Slc25a2, Slc25a22,
Slc25a29, Slc25a45, Slc36a1, Slc36a2, Slc36a3, Slc36a4, Slc38a2, Slc38a3, Slc38a5, Slc38a6, Slc38a7, Slc3a2, Slc66a1, Slc6a14, Slc6a15, Slc6a20a, Slc6a20b, Slc6a7, Slc7a1, Slc7a11, Slc7a3, Slc7a4, Slc7a6, Slc7a9, Tmem44,
Ucp2
